Vulpes vulpes: curated Gene Ontology annotations
Source: UniProt-GOA
Evidence codes: ISS sequence or structural similarity

cytoplasm (cellular component, GO:0005737)
- PRDX5 (Peroxiredoxin-5): located in, ISS

extracellular region (cellular component, GO:0005576)
- ASIP (Agouti-signaling protein): located in, ISS
- IFNG (Interferon gamma): located in, ISS
- IL6 (Interleukin-6): located in, ISS
- IL10 (Interleukin-10): located in, ISS
- MSTN (Growth/differentiation factor 8): located in, ISS

mitochondrial inner membrane (cellular component, GO:0005743)
- MT-CO2 (Cytochrome c oxidase subunit 2): located in, ISS
- MT-ND4L (NADH-ubiquinone oxidoreductase chain 4L): located in, ISS
- MT-CYB (Cytochrome b): located in, ISS
- MT-ND2 (NADH-ubiquinone oxidoreductase chain 2): located in, ISS
- COX5B (Cytochrome c oxidase subunit 5B, mitochondrial): located in, ISS

mitochondrion (cellular component, GO:0005739)
- PRDX5: located in, ISS

non-motile cilium membrane (cellular component, GO:0098804)
- MC4R (Melanocortin receptor 4): is active in, ISS

peroxisomal matrix (cellular component, GO:0005782)
- PRDX5: located in, ISS

plasma membrane (cellular component, GO:0005886)
- MC1R (Melanocyte-stimulating hormone receptor): located in, ISS
- MC4R: located in, ISS
- HTR1B (5-hydroxytryptamine receptor 1B): located in, ISS
- HTR1A (5-hydroxytryptamine receptor 1A): located in, ISS

respiratory chain complex I (cellular component, GO:0045271)
- MT-ND4L: part of, ISS

respiratory chain complex IV (cellular component, GO:0045277)
- MT-CO2: part of, ISS

sperm principal piece (cellular component, GO:0097228)
- CABYR (Calcium-binding tyrosine phosphorylation-regulated protein): located in, ISS

G protein-coupled serotonin receptor activity (molecular function, GO:0004993)
- HTR1B: enables, ISS
- HTR1A: enables, ISS

NADH dehydrogenase (ubiquinone) activity (molecular function, GO:0008137)
- MT-ND4L: enables, ISS
- MT-ND2: enables, ISS

cytochrome-c oxidase activity (molecular function, GO:0004129)
- MT-CO2: enables, ISS; contributes to, ISS

identical protein binding (molecular function, GO:0042802)
- MSTN: enables, ISS

receptor antagonist activity (molecular function, GO:0048019)
- ASIP: enables, ISS

thioredoxin-dependent peroxiredoxin activity (molecular function, GO:0140824)
- PRDX5: enables, ISS

type 1 melanocortin receptor binding (molecular function, GO:0070996)
- ASIP: enables, ISS

T-helper 17 cell lineage commitment (biological process, GO:0072540)
- IL6: involved in, ISS

adenylate cyclase-inhibiting serotonin receptor signaling pathway (biological process, GO:0007198)
- HTR1B: involved in, ISS
- HTR1A: involved in, ISS

behavioral fear response (biological process, GO:0001662)
- HTR1A: involved in, ISS

cellular response to alkaloid (biological process, GO:0071312)
- HTR1B: involved in, ISS

cellular response to xenobiotic stimulus (biological process, GO:0071466)
- HTR1B: involved in, ISS

exploration behavior (biological process, GO:0035640)
- HTR1A: involved in, ISS

glucose homeostasis (biological process, GO:0042593)
- IL6: involved in, ISS

hepatocyte proliferation (biological process, GO:0072574)
- IL6: involved in, ISS

interleukin-10-mediated signaling pathway (biological process, GO:0140105)
- IL10: involved in, ISS

interleukin-6-mediated signaling pathway (biological process, GO:0070102)
- IL6: involved in, ISS

liver regeneration (biological process, GO:0097421)
- IL6: involved in, ISS

melanin biosynthetic process (biological process, GO:0042438)
- ASIP: involved in, ISS

mitochondrial electron transport, NADH to ubiquinone (biological process, GO:0006120)
- MT-ND2: involved in, ISS

mitochondrial respiratory chain complex I assembly (biological process, GO:0032981)
- MT-ND2: involved in, ISS

myoblast migration involved in skeletal muscle regeneration (biological process, GO:0014839)
- MSTN: involved in, ISS

negative regulation of B cell proliferation (biological process, GO:0030889)
- IL10: involved in, ISS

negative regulation of adenylate cyclase-activating G protein-coupled receptor signaling pathway (biological process, GO:0106072)
- ASIP: involved in, ISS

negative regulation of cytokine production involved in immune response (biological process, GO:0002719)
- IL10: involved in, ISS

negative regulation of inflammatory response (biological process, GO:0050728)
- IL10: involved in, ISS

negative regulation of interleukin-6 production (biological process, GO:0032715)
- IL10: involved in, ISS

negative regulation of membrane protein ectodomain proteolysis (biological process, GO:0051045)
- IL10: involved in, ISS

negative regulation of myoblast proliferation (biological process, GO:2000818)
- C5IUP0 (Growth/differentiation factor 8): involved in, ISS
- MSTN: involved in, ISS

negative regulation of satellite cell differentiation (biological process, GO:1902725)
- C5IUP0: involved in, ISS
- MSTN: involved in, ISS

negative regulation of serotonin secretion (biological process, GO:0014063)
- HTR1B: involved in, ISS

negative regulation of skeletal muscle satellite cell proliferation (biological process, GO:1902723)
- C5IUP0: involved in, ISS
- MSTN: involved in, ISS

positive regulation of B cell apoptotic process (biological process, GO:0002904)
- IL10: involved in, ISS

positive regulation of cytokine production (biological process, GO:0001819)
- IL10: involved in, ISS

positive regulation of lamellipodium assembly (biological process, GO:0010592)
- MSTN: involved in, ISS

positive regulation of macrophage chemotaxis (biological process, GO:0010759)
- MSTN: involved in, ISS

positive regulation of receptor signaling pathway via STAT (biological process, GO:1904894)
- IL6: involved in, ISS

positive regulation of transcription by RNA polymerase II (biological process, GO:0045944)
- IL10: involved in, ISS

regulation of dopamine metabolic process (biological process, GO:0042053)
- HTR1A: involved in, ISS

regulation of glucagon secretion (biological process, GO:0070092)
- IL6: involved in, ISS

regulation of insulin secretion (biological process, GO:0050796)
- IL6: involved in, ISS

regulation of serotonin secretion (biological process, GO:0014062)
- HTR1A: involved in, ISS

response to activity (biological process, GO:0014823)
- IL6: involved in, ISS

response to glucocorticoid (biological process, GO:0051384)
- IL10: involved in, ISS

response to molecule of bacterial origin (biological process, GO:0002237)
- IL10: involved in, ISS

serotonin metabolic process (biological process, GO:0042428)
- HTR1A: involved in, ISS

serotonin receptor signaling pathway (biological process, GO:0007210)
- HTR1A: involved in, ISS

vascular endothelial growth factor production (biological process, GO:0010573)
- IL6: involved in, ISS
